microRNA set: ZNF785
Species: Homo sapiens
Database: miEAA, miRTarBase mature

microRNAs (60):
- hsa-miR-106a-5p
- hsa-miR-106b-5p
- hsa-miR-1237-3p
- hsa-miR-1248
- hsa-miR-1295b-5p
- hsa-miR-1343-3p
- hsa-miR-17-5p
- hsa-miR-1912-3p
- hsa-miR-20a-5p
- hsa-miR-20b-5p
- hsa-miR-302a-3p
- hsa-miR-302b-3p
- hsa-miR-302c-3p
- hsa-miR-302d-3p
- hsa-miR-302e
- hsa-miR-3130-5p
- hsa-miR-3620-3p
- hsa-miR-372-3p
- hsa-miR-373-3p
- hsa-miR-375-3p
- hsa-miR-378g
- hsa-miR-3934-5p
- hsa-miR-412-3p
- hsa-miR-4252
- hsa-miR-4437
- hsa-miR-4482-5p
- hsa-miR-4674
- hsa-miR-4731-5p
- hsa-miR-4778-3p
- hsa-miR-5089-5p
- hsa-miR-512-3p
- hsa-miR-5193
- hsa-miR-519d-3p
- hsa-miR-520a-3p
- hsa-miR-520b-3p
- hsa-miR-520c-3p
- hsa-miR-520d-3p
- hsa-miR-520e-3p
- hsa-miR-520g-3p
- hsa-miR-520h
- hsa-miR-526b-3p
- hsa-miR-552-3p
- hsa-miR-5589-5p
- hsa-miR-619-5p
- hsa-miR-6504-3p
- hsa-miR-6506-5p
- hsa-miR-660-3p
- hsa-miR-6742-3p
- hsa-miR-6754-3p
- hsa-miR-6783-3p
- hsa-miR-6802-3p
- hsa-miR-6807-5p
- hsa-miR-6837-3p
- hsa-miR-6852-5p
- hsa-miR-6865-3p
- hsa-miR-6868-3p
- hsa-miR-7151-3p
- hsa-miR-92a-3p
- hsa-miR-93-5p
- hsa-miR-939-3p
